Organism: Homo sapiens
Source: DSigDB
Evidence: text mining of abstracts

Genes named with it (7):
- CD4 (CD4 molecule): PMID 22634451, 21329776, 19995540, 23422743, 21239361, 22828589
- CD53 (CD53 molecule): PMID 21457659, 23326280, 21734063, 21757978, 20630640, 23431638
- IFNG (interferon gamma): PMID 22097617, 20708181, 21291968, 19883203, 20419805, 21601626
- IL2 (interleukin 2): PMID 21291968, 21189035, 19883203, 23272112, 22824342
- IL4 (interleukin 4): PMID 21722684, 21176524, 23651591, 23651591, 23439080, 24834302
- MRC1 (mannose receptor C-type 1): PMID 21875634, 20523133, 21881546, 24025754, 23538523, 25021929
- NELFCD (negative elongation factor complex member C/D): PMID 20087984, 23272112, 21682667, 24834302, 21342531, 24468629

Compound: Hepatitis B vaccine
